Usher syndrome
Homo sapiens, Enrichr library Rare Diseases GeneRIF Gene Lists

Set type: genes associated with a disease
Resource: https://www.ncbi.nlm.nih.gov/gene/about-generif

Genes (66):
GJB6, PDE6B, PDE4DIP, WFS1, CHM, PRPH2, USH1G, CEP250, CNGB3, PDZD7, SLC26A4, EFEMP1, SPTBN5, ZHX2, MYO7B, RP1, CFH, CRB1, RHO, CACNA1F, PCDH15, USH1C, NMNAT1, NINL, TUBGCP6,
C3, PEX1, CDHR2, WHRN, PCARE, ADGRV1, PEX6, GUCY2D, CIB2, BRAT1, EYA4, TK2, SNIP1, HARS1, USH1K, ANKS4B, CDHR1, CRADD, MAN2C1, PJVK, RBFOX3, ABHD12, SLC6A3, CEP78, EPS8L2,
BBS1, CLRN1, CDH23, GJB2, CDC14A, TXN, RPE65, CAMSAP3, PRPS1, CDHR5, MAGI2, RPGR, MYO7A, FLVCR1, USH2A, ABCA4
